# GTEx BloodVessel 20-29 vs 40-49

Organism: Homo sapiens
Source: Enrichr library GTEx Aging Signatures 2021
Set type: genes differentially expressed between older and younger samples
Resource: https://gtexportal.org/

Up-regulated or higher (250):
PLA2G7, LINC01450, KRT87P, LMO3, SLC6A15, SPP1, SCUBE1, DLX3, ESM1, LY9, KCNK2, SFTA1P, SFTPA1, CCL5, GABRD, CD96, CHI3L1, KCTD16, MUC19, MCF2, EDN2, LINC02328, KRT7, APLN, ABCB5,
ADAD2, FAM95B1, SPHKAP, KC6, TRIM46, COL11A1, RTN4R, SEZ6L2, CSPG4P13, SLC26A5, NRXN3, CXCL10, UNC5B-AS1, CCL4, HLA-DPB2, LRRC15, MACC1, MS4A2, IDO1, POU6F2, MIR137HG, PTCHD4, TRIM54, POU3F4, CCL18,
F2RL2, PROC, C8orf34-AS1, SYT12, TNR, WSCD2, ANKRD20A1, NRG1, C5orf46, FCRL3, ADAMTS14, THEMIS, LOC100506474, SCGB3A2, LINC00922, SAA2, DPEP1, SLC14A1, FRZB, P2RY8, CETP, TNFSF15, NME8, CACNA2D1-AS1, CCR4,
HRK, ARL4C, KRT86, DAPK2, SLC38A11, DLX1, NPAS1, KLHL6, KCNA3, LNCTAM34A, SOST, EPHA5, DLX2, F2RL3, NXPH4, UNC13A, COL24A1, STMN2, OLFM3, CD69, CLVS2, NRGN, HAVCR1, SEMA3E, MARCHF4,
ITGB2-AS1, EOMES, CD6, GABRB1, IRX6, OLR1, ADAMTS7P4, CNTNAP2, FHAD1, LOC101929532, C1orf87, MTND1P23, SOX11, CD8A, SCG2, PATL2, LINC01291, ITK, IBSP, LINC00452, SIRPG, SDS, REXO6P, IFNG, SPINK1,
PYHIN1, LOC100420864, SLC30A3, TYMSOS, DERL3, GPR15, ULBP2, PKD2L1, CTSG, LOC101928834, SEPTIN7P10, EYA4, KLRB1, CD40LG, LINC00861, LINC02593, RPL13AP11, BPIFB4, CXCR4, JCHAIN, ACAN, SLC22A16, ERP27, EXOC3L2, LY6H,
GJA3, ARPP21, PGF, RUNX2, PCSK9, SSTR5-AS1, GIPR, POU2AF1, MUC3A, EDA2R, CCL3L3, GZMK, IGFBP2, COXFA4L2, SAMD11, P4HA3, ALPL, RPRML, LINC00525, NSG2, SCML4, GABRA4, CCBE1, CPNE7, LCK,
CD3E, RXFP1, ROBO2, TRAT1, ICOSLG, ALDH1L1-AS1, C8orf34, POT1-AS1, TMEM130, GALNT5, EPHA6, DBH-AS1, DLX4, LOXHD1, FMNL1-AS1, CXCL9, P2RY10, GPR88, PCDH9, CD80, TBX21, SULT1C2, SSTR5, VCAM1, ADRA2B,
SCN3A, BRINP1, CD28, KCNMB2, PCDH10, ADAMTS7P1, NELL1, KRT18, JAKMIP2, TM4SF18, PCLO, GRIA2, COL10A1, IL21R, CDKN2A, SCIN, CCNO, PURPL, KRT7-AS, ATRNL1, EGF, SIGLEC8, TBX5, SPOCK3, MEGF10,
ADCYAP1, IFITM10, LOC101929130, LINC00102, ALKAL1, PCDH10-DT, SIGLEC15, BTNL9, SLC24A2, THBS2, CEMIP, GRIA1, GADL1, PLPP4, GZMA, IL7R, NBPF4, TMEM196, PENK, PARP15, SH2D1A, RGS13, LINC02043, INSYN2B, GALNT3

Down-regulated or lower (250):
ABCC8, ACTBP1, ACTG2, ACTN2, ACTRT3, ADCYAP1R1, ADGRD1, ADGRG2, ADGRG4, ADRA1A, AGR2, ALKAL2, AMPH, ANGPTL1, APCDD1, APOBEC3B, AQP2, ARHGEF4-AS1, ASB5, ASTN1, ATP4A, ATP5F1AP3, BBOX1, BCYRN1, BIK,
BNC1, BRS3, BTLA, C10orf71, C11orf91, C2CD4A, C3orf70, C4orf54, CACNA1G, CALCA, CAMP, CASQ1, CBLIF, CCDC169, CCDC87, CEACAM5, CER1, CIMAP1D, CIMIP2B, CLCA1, CNEP1R1P1, CNN1, CPNE6, CRB3, CRISPLD2,
CRNN, CRYGN, CYP1A1, CYP4B1, DES, DNAJB5, DPP10, DPP6, DUX4L27, EFHC2, ELMOD1, ENAM, ENOX1, ENPP6, EPIST, FBLL1, FBXO16, FGF16, FILIP1, GFRA1, GH1, GHET1, GKN1, GLP1R, GLYATL2,
GNRH2, GOLGA2P9, GREM2, GRHL3, GRIN2A, HERC2P5, HOTAIR, HOXA10-AS, HOXB13, HOXC12, HOXC8, HPR, HSPD1P10, HTRA3, IL31RA, INSC, INSL4, KCNA1, KCNK17, KLK13, KRT20, KRT24, KRT9, LGI3, LINC00163,
LINC01124, LINC01345, LINC01535, LINC01778, LINC01783, LINC01812, LINC02082, LINC02714, LINC02921, LIPF, LMCD1, LMO1, LOC100420114, LOC100422300, LOC100653233, LOC102724050, LOC107985433, LOC112267871, LOC149844, LOC340268, LOC359819, LOC728877, LRRC10B, LSAMP, MAPK10-AS1,
MAPK4, MAPT, MDGA2, MMP3, MOGAT2, MSMB, MSX2, MTND6P21, MYH14, MYLK2, MYO3B, NGF-AS1, NIPAL4, NOC2LP1, NOMO3, NR4A3, NR5A1, NRTN, NTN1, NXPE2, OLFM4, OPRK1, OR2A20P, OSR1, OTC,
OVOL3, PAK5, PART1, PAX7, PDE4D, PDILT, PGA3, PGC, PHF21B, PI15, PIGR, PITX1, PLAAT1, PNCK, PNLIPRP3, POMC, POPDC1, POPDC1-AS1, POTEF, POU4F1, PPP1R1A, PRKCB, PRL, PRM2, PROM1,
PTGES3L, PTPRT, QRFP, RASL10B, RBFOX1, REG3A, RGR, RHCG, RIMS2, RLBP1, RN7SL181P, RNF126P1, RNF17, RPE65, RPL23AP87, RPL7AP28, RPRM, RYR3-DT, SEPHS1P6, SEPTIN7P11, SERTM1, SH3GL3, SLC16A12, SLC17A1, SLC22A2,
SLC25A18, SLC26A3, SLC2A4, SLC38A3, SLC6A17, SLC8A2, SLC9A2, SLCO4C1, SMOC1, SNX10-AS1, SOHLH2, SOX30, SP5, SPRR1A, SPRR3, STAR, STK33, STUM, STYXL2, SUSD4, SVIL, SYCE1, SYN2, TCAM1P, TFF1,
TGFB2-AS1, TGM7, TIMP4, TLE1-DT, TMEM252, TMEM52, TMEM61, TMSB4Y, TNC, TP53TG3D, TRPC3, TTR, UCMA, UGT2B17, USH1C, USP54, UTY, VANGL2, WFDC2, WNK2, WNT9B, YBX2, ZNF230-DT, ZNF518B, ZNRF3-AS1
